Organism: Mus musculus
Source: TISSUES (Jensen lab), knowledge channel; confidence from 1 to 5
Aspect: BrendaTissueOBO

Genes annotated directly: confidence 4, UniProtKB-RC (114):
- Acot7 (acyl-CoA thioesterase 7)
- Ak3 (adenylate kinase 3)
- Aoc1 (amine oxidase, copper-containing 1)
- Apeh (acylpeptide hydrolase)
- Aqp4 (aquaporin 4)
- Aqp8 (aquaporin 8)
- Atf6b (activating transcription factor 6 beta)
- Atg4d (autophagy related 4D, cysteine peptidase)
- Atxn2l (ataxin 2-like)
- Bmp7 (bone morphogenetic protein 7)
- Ca4 (carbonic anhydrase 4)
- Ca8 (carbonic anhydrase 8)
- Cct5 (chaperonin containing TCP1 subunit 5)
- Cd40 (CD40 antigen)
- Cgref1 (cell growth regulator with EF hand domain 1)
- Cldn3 (claudin 3)
- Clec14a (C-type lectin domain family 14, member a)
- Cnot12 (CCR4-NOT transcription complex subunit 12)
- Csgalnact1 (chondroitin sulfate N-acetylgalactosaminyltransferase 1)
- Ctxn1 (cortexin 1)
- Cwf19l2 (CWF19 like cell cycle control factor 2)
- Dhrs3 (dehydrogenase/reductase 3)
- Dpf2 (double PHD fingers 2)
- Eif4ebp2 (eukaryotic translation initiation factor 4E binding protein 2)
- Eif4g3 (eukaryotic translation initiation factor 4 gamma, 3)
- Epn3 (epsin 3)
- Erbin (Erbb2 interacting protein)
- Etl4 (enhancer trap locus 4)
- Fabp2 (fatty acid binding protein 2, intestinal)
- Fam3d (FAM3 metabolism regulating signaling molecule D)
- Fbrs (fibrosin)
- Fhl1 (four and a half LIM domains 1)
- Gal3st1 (galactose-3-O-sulfotransferase 1)
- Gale (galactose-4-epimerase, UDP)
- Gapdh (glyceraldehyde-3-phosphate dehydrogenase)
- Gmpr (guanosine monophosphate reductase)
- Gnpnat1 (glucosamine-phosphate N-acetyltransferase 1)
- Herc4 (hect domain and RLD 4)
- Hsd17b12 (hydroxysteroid (17-beta) dehydrogenase 12)
- Il17re (interleukin 17 receptor E)
- Insl5 (insulin-like 5)
- Klf5 (Kruppel-like transcription factor 5)
- Letm1 (leucine zipper-EF-hand containing transmembrane protein 1)
- Lgals4 (lectin, galactose binding, soluble 4)
- Madcam1 (mucosal vascular addressin cell adhesion molecule 1)
- Mall (mal, T cell differentiation protein-like)
- Megf8 (multiple EGF-like-domains 8)
- Mga (MAX gene associated)
- Mgp (matrix Gla protein)
- Mrgprf (MAS-related GPR, member F)
- Mrpl42 (mitochondrial ribosomal protein L42)
- Mrps34 (mitochondrial ribosomal protein S34)
- Mtrf1 (mitochondrial translational release factor 1)
- Ndufb2 (NADH:ubiquinone oxidoreductase subunit B2)
- Ndufb3 (NADH:ubiquinone oxidoreductase subunit B3)
- Ndufs7 (NADH:ubiquinone oxidoreductase core subunit S7)
- Nek6 (NIMA (never in mitosis gene a)-related expressed kinase 6)
- Nob1 (NIN1/RPN12 binding protein 1 homolog)
- Nox1 (NADPH oxidase 1)
- Ogdh (oxoglutarate (alpha-ketoglutarate) dehydrogenase (lipoamide))
- Ormdl3 (ORM1-like 3 (S. cerevisiae))
- Pam16 (presequence translocase-asssociated motor 16)
- Pam16l (presequence translocase associated motor 16 like)
- Pepf (pepsinogen F)
- Pes1 (pescadillo ribosomal biogenesis factor 1)
- Pfdn2 (prefoldin 2)
- Pigm (phosphatidylinositol glycan anchor biosynthesis, class M)
- Plac8 (placenta-specific 8)
- Plekha3 (pleckstrin homology domain containing A3)
- Pllp (plasma membrane proteolipid)
- Pmp22 (peripheral myelin protein 22)
- Ppp1r1b (protein phosphatase 1, regulatory inhibitor subunit 1B)
- Prpsap1 (phosphoribosyl pyrophosphate synthetase-associated protein 1)
- Ptprcap (protein tyrosine phosphatase receptor type C polypeptide-associated protein)
- Ptprr (protein tyrosine phosphatase receptor type R)
- Pyy (peptide YY)
- Rab32 (RAB32, member RAS oncogene family)
- Ramp1 (receptor (calcitonin) activity modifying protein 1)
- Rasd1 (RAS, dexamethasone-induced 1)
- Rassf7 (Ras association (RalGDS/AF-6) domain family (N-terminal) member 7)
- Rp2 (retinitis pigmentosa 2 homolog)
- Rpl10 (ribosomal protein L10)
- Rpl10-ps3 (ribosomal protein L10, pseudogene 3)
- Rps28 (ribosomal protein S28)
- Rps29 (ribosomal protein S29)
- S100a6 (S100 calcium binding protein A6 (calcyclin))
- Sectm1b (secreted and transmembrane 1B)
- Serinc2 (serine incorporator 2)
- Sfi1 (Sfi1 homolog, spindle assembly associated (yeast))
- Shisa5 (shisa family member 5)
- Sirt4 (sirtuin 4)
- Slc13a2 (solute carrier family 13 (sodium-dependent dicarboxylate transporter), member 2)
- Slc2a4 (solute carrier family 2 (facilitated glucose transporter), member 4)
- Slc35a4 (solute carrier family 35, member A4)
- Slc45a3 (solute carrier family 45, member 3)
- Slc9d1 (solute carrier family 9 member D1)
- Sprr2a1 (small proline-rich protein 2A1)
- Sprr2a2 (small proline-rich protein 2A2)
- Sprr2a3 (small proline-rich protein 2A3)
- Srpra (signal recognition particle receptor alpha)
- Sycn (syncollin)
- Tada3 (transcriptional adaptor 3)
- Thap7 (THAP domain containing 7)
- Tom1 (target of myb1 trafficking protein)
- Tppp3 (tubulin polymerization-promoting protein family member 3)
- Traf5 (TNF receptor-associated factor 5)
- Trex1 (three prime repair exonuclease 1)
- Ubxn6 (UBX domain protein 6)
- Ugt1a1 (UDP glucuronosyltransferase 1 family, polypeptide A1)
- Usp39 (ubiquitin specific peptidase 39)
- Vrk3 (vaccinia related kinase 3)
- Zbtb3 (zinc finger and BTB domain containing 3)
- Zcchc9 (zinc finger, CCHC domain containing 9)
- Zdhhc1 (zinc finger, DHHC domain containing 1)

Further genes annotated to more specific terms (1):
- Gpa33 (glycoprotein A33 transmembrane)

Term: colon
The part of the large intestine that extends from the cecum to the rectum.
Identifier: BTO:0000269
Parent terms: part of large intestine; part of colorectum
Child terms with annotated genes: colonic epithelium (1)
